Relations of Homo sapiens SLC25A4 in MSigDB transcription factor motif sets, through Pathway Commons

SLC25A4 has its expression controlled by ELK1; ESRRA; FOXN1; HNF4A; MEF2A; PAX4; PCBP1; SMAD1; SRF; TBP; YY1.